Organism: Homo sapiens
Source: Harmonizome dataset Pathway Commons Protein-Protein Interactions
Set type: interacting protein
Association: protein-protein associations from low-throughput or high-throughput protein-protein interaction data
Measurement: association by data aggregation

Genes (340):
ACTN4, ADAM9, ADD1, ADRA1B, AGA, AGR2, AHSG, AKT1, ALB, AMPD3, ANGPTL4, ANXA1, ANXA2, ANXA5, AP1B1, AP1M1, AP2A2, AP2B1, AP4E1, APOA1, APOA2, APOA4, APOC1, APOC2, APOC3,
APOE, ARHGEF10L, ATM, ATP1A1, ATP1B3, ATP2B1, ATP2B2, ATP2B3, ATP2B4, BCAR1, BPNT1, CABLES1, CACNA1A, CACNA1B, CACNA1C, CACNA1D, CACNA1E, CACNA1I, CACNA2D2, CACNA2D3, CACNB1, CACNB2, CACNB3, CACNB4, CACNG2,
CACNG4, CAMK2G, CAMTA1, CAND1, CAPZB, CATSPER1, CATSPER2, CATSPER3, CATSPER4, CATSPERB, CATSPERD, CATSPERG, CCN1, CD44, CD63, CD9, CDC42, CDC45, CDCP1, CEP44, CFB, CFD, CFH, CHKB, CLCA2,
CLIC2, CLTA, CLTC, CNGA1, CNGB1, CNOT1, COBLL1, CRB1, CRK, CROT, CST3, CST4, CSTA, CTNNA1, DAB1, DAB2, DCC, DCD, DDB1, DERL1, DGKG, DICER1, DMD, DNM2, DOCK1,
DOK1, DSTN, DTYMK, EHD1, EIF3M, ENO1, EPB41L1, EPCAM, EPHA2, EPS8, EWSR1, EXOC6, EZR, F2, F7, FCHO2, FDFT1, FGA, FHL2, FKBP1B, FLNA, FLNB, FLNC, FN1, FYN,
GABBR1, GAPDH, GARIN5B, GCN1, GET3, GFAP, GJC2, GON4L, GPA33, GRAP2, GSN, HLA-A, HP, HPX, HTR3A, HTR3B, HTR3C, HTR3D, ICAM4, IGDCC4, IGF2BP2, IGHG1, IGKC, ILF3, IQGAP1,
ITGA2, ITGA3, ITGA5, ITGA6, ITGAV, ITGB1, ITGB3BP, ITGB4, ITIH1, ITPR1, ITPR2, ITPR3, IWS1, JARID2, KCNMA1, KIAA0232, KLK3, KRAS, KRT1, KRT10, KRT13, KRT14, KRT16, KRT5, KRT6A,
KRT6B, KRT9, LAMP1, LAT, LDB3, LPCAT2, LRP1, LTBP1, LTBP3, MAPRE1, MCAM, MCOLN1, MCOLN2, MCOLN3, MIA2, MIF, MOGS, MSN, MUC13, MYBPC2, MYL12A, MYL4, MYL6, MYL6B, MYLK3,
MYO10, MYO1A, NCOA3, NLRC4, NPHS1, NPM1, NUMB, OBSL1, OR2T6, OR3A2, OR8D2, ORAI1, P2RX1, P2RY2, PAK4, PALB2, PALLD, PCDH1, PCED1B, PDCD10, PDE4B, PDIA3, PDZRN4, PEG3, PF4V1,
PHACTR4, PHC3, PIAS2, PIP, PITPNB, PLA2G4F, PLAG1, PLAUR, PLCB3, PLEC, PPARD, PPBP, PRKCE, PRKDC, PRSS3, PTGES2, PTK2, PTTG1IP, PXN, QTRT2, RAB12, RAB14, RAB15, RAB1A, RAB5C,
RAB6A, RAB7A, RAC1, RAC2, RACK1, RANBP2, RANBP3, RDX, RESF1, RHOB, RLF, RRAS, RSU1, RYR1, RYR2, RYR3, SACS, SCAF1, SCN5A, SDCBP, SERPING1, SETX, SGO2, SH3BP5, SLA2,
SLC1A5, SLC25A11, SLC25A13, SLC2A1, SLC2A14, SLC2A3, SLC7A1, SLC9A8, SNTA1, SORBS3, SPAST, SPATA31A7, SPP1, SPTAN1, SPTBN1, SRI, SRP14, SRSF9, ST13, STIM1, SYNGR2, TAF1, TFRC, THRAP3, TIAM1,
TLN1, TLN2, TNS2, TOMM34, TOMM70, TPCN1, TPCN2, TRAPPC11, TRDN, TRPA1, TRPC1, TRPC3, TRPC4, TRPC4AP, TRPC5, TRPC6, TRPC7, TRPM1, TRPM2, TRPM3, TRPM6, TRPM7, TRPM8, TRPV1, TRPV2,
TRPV3, TRPV4, TRPV5, TRPV6, TSC22D1, TTN, TTPAL, TTR, UBC, UBQLN2, VTN, WASHC4, ZBTB17, ZNF232, ZNF292

Set: ITGB5
integrin, beta 5.  (NCBI Entrez Gene Database, 3693)
Link: http://www.ncbi.nlm.nih.gov/gene/3693
